# Attenuated FAP

Organism: Homo sapiens
Source: Enrichr library Rare Diseases AutoRIF Gene Lists
Set type: genes associated with a disease
Resource: https://amp.pharm.mssm.edu/geneshot/

Genes (61):
- APC (APC regulator of Wnt signaling pathway)
- AXIN2 (axin 2)
- BIK (BCL2 interacting killer)
- BLM (BLM RecQ like helicase)
- C3 (complement C3)
- CA2 (carbonic anhydrase 2)
- CCN2 (cellular communication network factor 2)
- CD36 (CD36 molecule (CD36 blood group))
- CDH1 (cadherin 1)
- CDKN2A (cyclin dependent kinase inhibitor 2A)
- CGA (glycoprotein hormones, alpha polypeptide)
- CRH (corticotropin releasing hormone)
- CRP (C-reactive protein)
- CTNNB1 (catenin beta 1)
- CXCL12 (C-X-C motif chemokine ligand 12)
- CXCR4 (C-X-C motif chemokine receptor 4)
- CYP26A1 (cytochrome P450 family 26 subfamily A member 1)
- DPP4 (dipeptidyl peptidase 4)
- EGFR (epidermal growth factor receptor)
- EPCAM (epithelial cell adhesion molecule)
- FAP (fibroblast activation protein alpha)
- FAS (Fas cell surface death receptor)
- FGF2 (fibroblast growth factor 2)
- FGF21 (fibroblast growth factor 21)
- FH (fumarate hydratase)
- FST (follistatin)
- GAN (gigaxonin)
- GIP (gastric inhibitory polypeptide)
- HMOX1 (heme oxygenase 1)
- KRAS (KRas proto-oncogene, GTPase)
- MAK (male germ cell associated kinase)
- MCC (MCC regulator of Wnt signaling pathway)
- MIB1 (MIB E3 ubiquitin protein ligase 1)
- MKI67 (marker of proliferation Ki-67)
- MLH1 (mutL homolog 1)
- MMUT (methylmalonyl-CoA mutase)
- MSH2 (mutS homolog 2)
- MSH6 (mutS homolog 6)
- MT-ATP6 (mitochondrially encoded ATP synthase 6)
- MT-CO1 (mitochondrially encoded cytochrome c oxidase I)
- MT-CO2 (mitochondrially encoded cytochrome c oxidase II)
- MT-CO3 (mitochondrially encoded cytochrome c oxidase III)
- MUTYH (mutY DNA glycosylase)
- NCOA4 (nuclear receptor coactivator 4)
- NTHL1 (nth like DNA glycosylase 1)
- OLAH (oleoyl-ACP hydrolase)
- PAM (peptidylglycine alpha-amidating monooxygenase)
- PCNA (proliferating cell nuclear antigen)
- PGD (phosphogluconate dehydrogenase)
- PGF (placental growth factor)
- PMS2 (PMS1 homolog 2, mismatch repair system component)
- POMC (proopiomelanocortin)
- PTEN (phosphatase and tensin homolog)
- PTGS2 (prostaglandin-endoperoxide synthase 2)
- REN (renin)
- RET (ret proto-oncogene)
- RHO (rhodopsin)
- SPR (sepiapterin reductase)
- STRADA (STE20 related adaptor alpha)
- TG (thyroglobulin)
- VHL (von Hippel-Lindau tumor suppressor)
